# GOBP_REGULATION_OF_DOPAMINERGIC_NEURON_DIFFERENTIATION

Organism: Mus musculus
Source: MSigDB 2026.2.Mm, GO biological process

regulation of dopaminergic neuron differentiation

Members (7):
Dkk1, Gsk3b, Sfrp1, Sfrp2, Shh, Tiam1, Wnt3a

Exact source: GO:1904338
